GO term: dendriole
Species: Homo sapiens
Database: Gene Ontology annotations
Description: Small dendrites that makes up a brush structure found as the terminal specialization of a dendrite of a unipolar brush cell (UBC).
Identifier: GO:0044293
Parent terms: is a dendrite terminus
Aspect: cellular component
Evidence codes: IEA electronic annotation; ISS sequence or structural similarity

Genes annotated directly (2):
- CALB2 (calbindin 2): located in, ISS; IEA
- GRM1 (glutamate metabotropic receptor 1): located in, ISS
